Organism: Danio rerio
Source: Gene Ontology annotations
Aspect: molecular function
Evidence codes: IBA biological aspect of ancestor; IDA direct assay; IEA electronic annotation

Genes annotated directly (2):
- metap2a: enables, IBA
- npepps: enables, IDA PMID:21276865; IEA

Genes annotated directly: enables, IEA (9):
- xpnpep1
- xpnpep2
- trhde.2 (thyrotropin releasing hormone degrading enzyme, tandem duplicate 2)
- lap3
- erap1a
- lnpep
- erap1b
- dnpep
- trhde.1 (thyrotropin releasing hormone degrading enzyme, tandem duplicate 1)

Further genes annotated to more specific terms (7):
anpeplb, aopep, enpep, metap1d, actmap, rnpepl1, metap1

GO term: aminopeptidase activity
Catalysis of the hydrolysis of a single N-terminal amino acid residue from a polypeptide chain.
Identifier: GO:0004177
Parent terms: is a exopeptidase activity
Child terms with annotated genes: glutamyl aminopeptidase activity (1); initiator methionyl aminopeptidase activity (5); alanyl aminopeptidase activity (1); metalloaminopeptidase activity (16)
